Organism: Bos taurus
Source: Gene Ontology annotations
Aspect: biological process
Evidence codes: IEA electronic annotation

Genes annotated directly (1):
- NFKBIZ (NFKB inhibitor zeta): involved in, IEA

GO term: response to Gram-positive bacterium
Any process that results in a change in state or activity of a cell or an organism (in terms of movement, secretion, enzyme production, gene expression, etc.) as a result of a stimulus from a Gram-positive bacterium.
Identifier: GO:0140459
Parent terms: is a response to bacterium
